Pathway: BIOCARTA_FBW7_PATHWAY
Species: Rattus norvegicus
Database: MSigDB C2, Enrichment Map gene sets
Note: members projected from human orthologs

Genes (6):
Ccne1, Cdk2, Cul1, E2f1, Rb1, Skp1
